Organism: Rattus norvegicus
Source: miEAA, miRWalk GO mature

microRNAs (27):
rno-let-7a-5p rno-miR-1-3p rno-miR-124-3p rno-miR-132-3p rno-miR-145-5p rno-miR-146a-5p rno-miR-15b-5p rno-miR-16-5p rno-miR-18a-5p rno-miR-190a-5p rno-miR-199a-5p rno-miR-200a-3p rno-miR-200b-3p rno-miR-200c-3p rno-miR-23b-3p rno-miR-27a-3p rno-miR-27b-3p rno-miR-290 rno-miR-30a-5p rno-miR-30b-5p rno-miR-30c-5p rno-miR-30d-5p rno-miR-30e-5p rno-miR-338-3p rno-miR-383-5p
rno-miR-429 rno-miR-9a-5p

microRNA set: GO0008134 transcription factor binding
